chondroitin sulfate metabolic process (GO:0030204)
Caenorhabditis elegans, WormEnrichr library Coexpression Predicted GO Biological Process 2018

Set type: genes predicted for the term from their co-expression with genes already linked to it

Genes (200):
meg-2, msh-6, mrp-4, vha-7, apx-1, sqv-5, tbcd-1, cdc-48.1, sqv-1, aka-1, gfat-1, nmy-2, gfat-2, elli-1, mogs-1, inx-14, gld-1, hrpk-1, rbg-3, erl-1, glh-2, zipt-7.1, sel-5, dhhc-6, cpna-3,
let-99, air-1, him-3, vps-35, rde-3, dab-1, par-5, usp-46, ocrl-1, cpg-1, daf-41, zif-1, K04C1.5, puf-6, acl-2, C50F4.12, syx-18, pak-2, cpg-2, pyk-1, puf-5, rga-3, puf-8, chl-1, uba-1,
sqv-2, ehbp-1, puf-3, mex-5, C01F1.6, ntl-2.2, cyld-1, dna-2, orc-1, hxk-1, F25B4.7, wrn-1, lin-45, cyp-31A3, ptr-2, rcor-1, tsen-54, T12C9.7, nprl-3, atx-3, chin-1, hpr-17, pgap-1, wago-4, rpt-1,
cec-10, mre-11, cpb-3, cgt-3, cgh-1, cyp-31A2, usip-1, marc-3, daf-18, F44E7.4, kin-4, cdc-7, oma-2, mlst-8, nos-1, ufd-3, ife-3, C36A4.4, K12D12.5, ran-3, cdc-25.1, pie-1, T09F3.2, vps-26, rme-2,
gpd-4, gla-3, nmrk-1, egg-4, gon-14, pos-1, mrp-7, spe-39, sep-1, app-1, dagl-2, mei-2, such-1, srdf-3, mex-1, pygl-1, acl-3, rpn-5, hop-1, rtel-1, cyb-2.1, meg-1, usp28, acly-2, wdr-20,
zwl-1, pgm-3, hrde-1, gld-4, wee-1.3, ooc-3, dro-1, dvc-1, F52B5.2, zyg-11, Y57A10A.31, ctns-1, par-3, edc-3, F26F2.7, lin-41, xpa-1, mel-26, plst-1, gpd-1, ced-3, clk-2, rnp-8, glp-1, vacl-14,
kca-1, ZK973.1, daz-1, npp-9, ima-1, rml-1, cye-1, cyb-2.2, plk-2, cpar-1, egg-5, meg-4, gld-3, eif-2A, szy-4, fem-3, htp-1, F52C6.3, tbc-2, C04B4.2, gly-20, samp-1, sun-1, nfx-1, tdc-1,
spn-4, pup-2, abi-1, mex-6, ifet-1, C17G10.1, swah-1, ima-2, snpc-1.2, pzf-1, fsn-1, pal-1, T05H10.1, hpo-9, sart-3, tbp-1, inx-22, mut-7, hmg-12, npp-14, Y54E10BR.2, nish-1, rpn-8, sdha-2, sqv-4
